Organism: Homo sapiens
Source: xCell

Signature 1 from ENCODE (12):
ADH1B ADIPOQ CILP COL5A3 DLAT GPD1 LBP PLIN1 PNPLA2 PPP1R1A PPP2R1B PTGER3

Signature 2 from ENCODE (14):
- DLAT (dihydrolipoamide S-acetyltransferase)
- PTGER3 (prostaglandin E receptor 3)
- ADH1B (alcohol dehydrogenase 1B (class I), beta polypeptide)
- PLIN1 (perilipin 1)
- COL5A3 (collagen type V alpha 3 chain)
- ATP5MC3 (ATP synthase membrane subunit c locus 3)
- LBP (lipopolysaccharide binding protein)
- PPP2R1B (protein phosphatase 2 scaffold subunit Abeta)
- HADHA (hydroxyacyl-CoA dehydrogenase trifunctional multienzyme complex subunit alpha)
- PNPLA2 (patatin like domain 2, triacylglycerol lipase)
- ADIPOQ (adiponectin, C1Q and collagen domain containing)
- CILP (cartilage intermediate layer protein)
- PPP1R1A (protein phosphatase 1 regulatory inhibitor subunit 1A)
- GPD1 (glycerol-3-phosphate dehydrogenase 1)

Signature 3 from ENCODE (13):
ADH1B, ADIPOQ, ATP5MC3, CILP, COL5A3, DBI, DLAT, GPD1, LBP, PLIN1, PNPLA2, PPP2R1B, PTGER3

Signature 1 from FANTOM (8):
- ADIPOQ (adiponectin, C1Q and collagen domain containing)
- TF (transferrin)
- ADH1B (alcohol dehydrogenase 1B (class I), beta polypeptide)
- LBP (lipopolysaccharide binding protein)
- GPD1 (glycerol-3-phosphate dehydrogenase 1)
- ATP1A2 (ATPase Na+/K+ transporting subunit alpha 2)
- HP (haptoglobin)
- PLIN1 (perilipin 1)

Signature 2 from FANTOM (8):
- ADH1B (alcohol dehydrogenase 1B (class I), beta polypeptide)
- ADIPOQ (adiponectin, C1Q and collagen domain containing)
- ATP1A2 (ATPase Na+/K+ transporting subunit alpha 2)
- GPD1 (glycerol-3-phosphate dehydrogenase 1)
- HP (haptoglobin)
- LBP (lipopolysaccharide binding protein)
- PLIN1 (perilipin 1)
- TF (transferrin)

Signature 3 from FANTOM (9):
C6 ADIPOQ GPD1 PLIN1 ATP1A2 HP TF LBP ADH1B

Signature 1 from HPCA (14):
DLAT, GPD1, LBP, COL5A3, PNPLA2, HADHA, ATP5MC3, ADH1B, PPP1R1A, PLIN1, PPP2R1B, CILP, ADIPOQ, PTGER3

Signature 2 from HPCA (12):
ADH1B, ADIPOQ, CILP, COL5A3, DLAT, GPD1, LBP, PLIN1, PNPLA2, PPP1R1A, PPP2R1B, PTGER3

Signature 3 from HPCA (16):
COL5A3 PTGER3 ADIPOQ PPP2R1B ADH1B DLAT ECHDC1 CILP DBI ATP5MC3 PNPLA2 GPD1 LBP PPP1R1A PLIN1 SLC25A6

Cell type: Adipocytes
